Transcription factor: ZNF486 (zinc finger protein 486)
Species: Homo sapiens
Database: ChEA3 tissue library, endocrine glands
Content: genes co-expressed with the factor in samples of this tissue

Co-expressed genes (299):
BNIP3P16, OCLN, TRPC5, BOC, LRIG3, IGSF1, ZCCHC12, IKZF2, CPVL, LRP4, LINC00328-2P, ARNT2, LDLRAD4, MAOA, LL0XNC01-131B10.2, ESR1, NAV2, AC136896.2, SLC7A2, RP3-363L9.1, ALK, KIAA1217, DOCK3, ATP11A, SNX18P13,
NANOGP4, ST6GAL2, NELL2, AC026348.1, NTRK2, CCT4P2, AC073657.1, AFF1, ANKRD20A11P, ST6GALNAC3, PDZRN4, NIPAL3, GDF6, RP11-231N9.1, RHOT1P2, ABCA13, GLCCI1, RP11-183E9.2, TRAK2, CYSLTR2, LOXL4, ST3GAL5, RP11-44N17.2, CCDC187, HEG1,
CFAP44, RP11-688H10.1, NT5C2, ST3GAL1, PKP4, FRMD3, ATP5MKP1, LETM1P2, UNC5C, TRANK1, CHST2, BNIP3P30, ZNF676, SSBP2, SEMA6D, NDUFB4P6, EGFEM1P, FAM20A, RBMS2, PARP14, SNX25, LMO3, DDX3P1, TSHR, DSP,
CTSH, OLFML2A, LRBA, SAMD12, ZNF91, NYNRIN, AL596220.1, ZNF727, ANO1, SH3BGRL2, AP000769.1, PRDM1, GEMIN8P3, PIWIL1, FSCN1P1, RP11-255H23.2, CIAPIN1P, RP11-241F15.10, LONRF2, ESYT3, CPLANE1, ASAH1, RP11-44N17.1, RP11-31K23.1, MAP3K1,
RAB27A, CUBN, RHOT1P1, RGPD6, RNF144B, DHRS3, SNX1, MKRN5P, FRMPD2, SHROOM4, CLPSL1, SPTLC3, FARP1, TENM1, RP11-757O6.6, ACVR1, RP11-342L8.2, PTPN21, SACK1B, AC008914.1, TCERG1L, PAK1, B3GAT1, RP11-437B10.1, ABAT,
NEBL, OR10AD1, AC011816.1, PLS3, APLP2, KIAA1671, NPNT, ALDH5A1, MTHFR, NECTIN4-AS1, PLXNB1, SFTA3, PTCHD4, CTD-2293H3.3, DAPK2, ZNF682, RP11-403I13.10, PLPP3, MTCL2, KRT8P26, SORL1, PCDH1, ITGA9, MYO5C, GRHL2,
CLIP4, RP13-266I11.1, DOCK9, AR, RNF146, MNMIP1, ATP13A4, MCTP2, RP11-201O14.2, HYDIN2, DPRXP7, NDUFB10P2, AC093826.1, PLXNA4, BAZ2B, RP13-36G14.3, EPHA4, TMSB4XP6, PPL, SLIT1, KDM4C, FZD1, CGNL1, RP1-161N10.1, BMP2KL,
GTF2IRD2B, RP11-335E14.1, ITSN2, MIA2, PTPRM, SALL1, ZNF532, UTRN, USP54, RP11-553D4.2, ARSD, AFDN, SIPA1L2, RALGAPA2, KLHL14, PPP1R21, WDR86, HPCAL4, CC2D2B, ZNF84, RCOR3, TANC1, RP11-384L8.2, RP11-848G14.5, PTPN13,
RP11-248J23.7, PATJ, ZNF300P1, SMAD9, GUSBP6, NKTR, STK32A, RP5-1173P7.1, CFAP161, TTC39B, CARNS1, NPHP4, GPCPD1, DRC11, SLIT3, CFLAR, RP1-3E10.2, ZNF354B, RP11-114N19.5, FBN3, FYN, NMNAT1P1, MTMR7, F11R, SHE,
SULF1, MYLIP, SLC39A10, LRRK2, ERBB2, SNX18P12, ENTPD1, HYDIN, ATP9B, FSCN2, MACF1, CHN2, VSIG2, BMP7, GOLGB1, PDE8B, RASGRF1, PCYOX1, PCM1, RPL12P20, RP11-629O1.3, RXRG, NSD1, SLC20A2, ARID1B,
RP11-1275J23.3, RUFY3, UACA, ATL2, BCL2, ABI2, TOP2B, BMF, CCDC148, TRIM2, NEUROG2, GXYLT2, KLF5, SMAD6, MRPS35P3, VPS13D, CELSR2, CCND2, RAPGEF3, NKX2-1, CTAGE8, FRMPD2B, STK33, KCNQ5, RP11-281O15.2,
GOLGA2P5, CDON, CTNND1, MXRA5, OR52B6, AC107081.1, SEMA4A, IRS4, AC142525.1, ZNF571, AC104058.1, PIEZO2, FOXE1, RP11-71H17.1, SDC2, RBBP9, DUXB, RP11-301M17.2, JADE1, LAMA1, TMEM178B, MAGI1, ZSCAN18, HDAC1P2
